# FLYWCH1 (FLYWCH-type zinc finger 1)

Organism: Homo sapiens
Source: ChEA3 tissue library, innate immunity
Content: genes co-expressed with the factor in samples of this tissue

Co-expressed genes (300):
ATG9A, TAB1, MARK2P4, AC011330.5, STIM1, AGGF1P8, ZNF862, OAZ3, CDAN1, FHIP2B, RP11-314N13.10, ACSM1, RP11-648O15.1, ZNF599, TTC21A, RBM11, ACTL11P, PLIN1, ADH1C, FAM218A, RP11-395P16.1, CTD-2350C19.5, CEACAMP3, PABPC1P6, CTD-3018O17.5,
AL355480.1, PABPC1P8, FAM27D1, CTD-2611O12.6, RP11-10F11.3, AC093166.2, OR4C9P, PABPC1P9, PABPC1P12, RP11-1217F2.22, UBTFL5, PABPC1P13, CTC-352P4.1, IGHV3-20, RP11-201O14.1, AC002310.10, OR1E1, BCO1, RP11-241F15.1, EEF1DP1, RP11-156G14.6, RP11-93I21.2, PGBD1, RP13-1056D16.2, DSG1,
PSMD10P1, AL132640.1, CRYBA1, AC233755.2, ELF3, ERCC5, ACSM3, ZDHHC23, CFL1P5, PSMC1P5, SETP10, MTND5P19, PELI3, RP11-737O24.3, KB-1027C11.4, UBTFL1, RP11-161H23.8, NRIP2, XXBAC-B33L19.15, LRRC37A11P, NRAP, IGKV3-11, CFAP100, RPL23AP75, PCNAP3,
AC004381.8, RPS3AP44, RP11-674I16.2, ZMYM1, RP11-345P4.6, DYDC1, LLNLR-285B5.1, RP11-822E23.6, LIPE, MTND5P9, ZBTB24, GLRA1, GLYATL1P2, HSPE1P27, FDPSP8, TBC1D29P, DENND1C, HSD11B1L, CTD-2616J11.11, STX16-NPEPL1, ARHGAP42P5, IGKV3D-11, EPN1, RPL39P36, SUGP1,
ZSCAN12, DMRT1, RP1, FGD3, ADAMTS6, ACBD4, MRI1, RPSAP36, AC009961.5, LDHAL6A, ZNF566, ACSF2, C8orf44, MDH1B, RP11-159F24.2, CTA-313A17.2, BORCS6, ARL9, RPS20P22, COA1, TLL2, C12orf42, RNPS1P1, C4BPA, CTD-2207O23.12,
CNGA1, DIPK2B, RP11-61D1.3, PABPC1L2A, TBC1D3B, SMIM10, AL353662.1, ZNF33B, RMDN1, TADA3, DDX6P2, PIP4K2C, FXYD3, CCDC32, RP11-452D2.2, CC2D1A, RIPPLY3, SCNN1A, DUX4L45, IGHV3-43, TBC1D25, OFCC1, CEP104, CLDND2, AP4M1,
FKBP9P1, RPS2P45, GLYATL1, RP11-15B24.5, RPSAP76, IGKJ3, OR7A17, IGKJ5, HEATR4, GALNTL5, ALG1L1P, CRIPTO, RPL9P3, TRAPPC12, ELOCP33, OXER1, AC016712.1, RP13-130D24.1, AP2A1, SSH3, ABCB1, RGN, IGKJ4, ELK4, RP11-371E8.4,
CEACAM5, ADAM29, AC009060.2, RP11-278C7.1, PPT2, SNTG1, ENTREP1, FUT2BP, BBIP1, NEK9, PLEKHS1, KASH5, CACNA1I, AC136289.1, RP11-444E17.6, ORAI3, RP11-339B9.1, DOK1, DUX4L31, MUM1, IGHEP2, FBXO7, WNT7B, PDE6A, PLA2G4D,
ZNF408, GS1-124K5.2, ZMAT1, SCTR, TFAP2E, INKA2, ZNF846, RNF222, RP11-163E9.1, MYPN, FER1L5, CAPS, RP1-283E3.4, GRAPL, ZNF136, SIAH3, ENPP7P8, TENT5C, SIN3B, AC241377.1, DNAJC22, PAEP, NEK10, ZNF549, DAQB-143M3.10,
MTND5P35, RP11-104G3.2, CTD-2192J16.17, VRTN, IFFO1, SLC30A2, LDB1, RP11-34P1.1, RP11-949J7.8, CD160, ICA1L, PXMP2, NTRK1, TNK2, MAP4K2, CCDC192, MUC20, FAM86C1P, EGFL8, PPP1R3E, GLRA3, ZYG11A, SIPA1L3, TRIM61, CCL16,
HID1, PROCA1, HMGB1P39, RP11-294O2.1, GJB7, IGHJ4, TBC1D26, AC026248.1, ODAD3, ZNF839, CABP4, ZNF341, MTCO3P21, FAM9B, KATNIP, RBL2, SCNN1G, CIAO3, SUCLG2P4, SIK2, PHYHD1, CRYZL1, ERVMER34-1, TMUB2, TMEM94,
CORO1B, LRRC10, RNLS, HDAC5, BTBD2, CCDC83, ABHD8, SPATA31C1, ANGPT2, GEMIN8, ZCWPW1, TERB2, AGAP9, AGFG2, RETREG2, SDHAP1, SLC2A5, CABIN1, KCNA7, MS4A10, AMER3, TAMM41, FAM27E3, POMT1, PEX11G
